Gramd1b
Mus musculus, miEAA, miRTarBase mature

microRNAs (5):
- mmu-miR-9-5p
- mmu-miR-7b-5p
- mmu-miR-19b-3p
- mmu-let-7b-5p
- mmu-miR-149-5p
